ELOVL2 (Homo sapiens): relations recorded in curated interaction databases

ELOVL2 interacts with ARF6 (BioGRID) [PMID 34079125]; ATP2A1 (BioGRID) [PMID 34079125]; AVPR2 (BioGRID) [PMID 33961781]; B3GAT1 (BioGRID) [PMID 34079125]; BCAP31 (BioGRID) [PMID 34079125]; C3AR1 (IntAct/BioGRID) [PMID 28514442, 33961781]; C5AR1 (BioGRID) [PMID 33961781]; CACNG1 (BioGRID) [PMID 33961781]; CDC42 (BioGRID) [PMID 31871319]; CERS2 (BioGRID) [PMID 20937905]; CKAP4 (BioGRID) [PMID 34079125]; CMKLR1 (BioGRID) [PMID 33961781]; ELOVL5 (BioGRID) [PMID 34079125]; EMD (BioGRID) [PMID 34079125]; FAM234A (BioGRID) [PMID 33961781]; FPR2 (IntAct/BioGRID) [PMID 28514442, 33961781]; FXYD6 (IntAct/BioGRID) [PMID 32296183]; GAPDHS (BioGRID) [PMID 33961781]; GCGR (BioGRID) [PMID 33961781]; GPR17 (BioGRID) [PMID 33961781]; GPR21 (IntAct/BioGRID) [PMID 28514442, 33961781]; HSD17B11 (BioGRID) [PMID 34079125]; HSD3B7 (BioGRID) [PMID 34079125]; IFITM3 (IntAct/BioGRID) [PMID 32296183]; LAMP2 (BioGRID) [PMID 34079125].
ELOVL2 interacts with LAMP3 (BioGRID) [PMID 34079125]; LMNB1 (BioGRID) [PMID 34079125]; LNPK (BioGRID) [PMID 34079125]; LPAR1 (IntAct/BioGRID) [PMID 28514442]; LRRC59 (BioGRID) [PMID 34079125]; MALL (IntAct/BioGRID) [PMID 32296183]; MARCKS (BioGRID) [PMID 34079125]; NIPAL1 (BioGRID) [PMID 33961781]; NTSR1 (BioGRID) [PMID 33961781]; PTPN1 (BioGRID) [PMID 32877691]; RAB35 (BioGRID) [PMID 34079125]; RAB5C (BioGRID) [PMID 34079125]; RAB9A (BioGRID) [PMID 34079125]; RHOA (BioGRID) [PMID 31871319]; RHOG (BioGRID) [PMID 31871319]; RPN1 (BioGRID) [PMID 34079125]; RPN2 (BioGRID) [PMID 34079125]; RUSF1 (BioGRID) [PMID 33961781]; SEC61B (BioGRID) [PMID 34079125]; SEC62 (BioGRID) [PMID 34079125]; SLC22A4 (BioGRID) [PMID 33961781]; SLC22A9 (IntAct/BioGRID) [PMID 28514442, 33961781]; SLC39A4 (IntAct/BioGRID) [PMID 28514442, 33961781]; SSR1 (BioGRID) [PMID 34079125]; ST7 (BioGRID) [PMID 29395067].
ELOVL2 interacts with STX4 (BioGRID) [PMID 34079125]; STX7 (BioGRID) [PMID 34079125]; TMEM218 (IntAct/BioGRID) [PMID 32296183]; TMT1A (BioGRID) [PMID 34079125]; TRIM13 (IntAct/BioGRID) [PMID 28514442, 33961781]; TSPAN10 (BioGRID) [PMID 33961781]; VIPR2 (IntAct/BioGRID) [PMID 28514442, 33961781]; ZRANB1 (BioGRID) [PMID 35944360].